Organism: Mus musculus
Source: MSigDB 2026.2.Mm, GO cellular component

Members (14):
- Abca4 (ATP-binding cassette, sub-family A member 4)
- Gnat2 (G protein subunit alpha transducin 2)
- Gucy2e (guanylate cyclase 2e)
- Gucy2f (guanylate cyclase 2f)
- Opn1mw (opsin 1 (cone pigments), medium-wave-sensitive (color blindness, deutan))
- Opn1sw (opsin 1 (cone pigments), short-wave-sensitive (color blindness, tritan))
- Pcdhb16 (protocadherin beta 16)
- Pde6a (phosphodiesterase 6A, cGMP-specific, rod, alpha)
- Pde6b (phosphodiesterase 6B, cGMP, rod receptor, beta polypeptide)
- Pde6c (phosphodiesterase 6C, cGMP specific, cone, alpha prime)
- Pde6h (phosphodiesterase 6H, cGMP-specific, cone, gamma)
- Rgs9 (regulator of G-protein signaling 9)
- Rho (rhodopsin)
- Sptbn5 (spectrin beta, non-erythrocytic 5)

Gene list: GOCC_PHOTORECEPTOR_DISC_MEMBRANE
photoreceptor disc membrane
Exact source: GO:0097381
